# (S)-citramalyl-CoA lyase activity

Organism: Sus scrofa
Source: Gene Ontology annotations
Aspect: molecular function
Evidence codes: IBA biological aspect of ancestor; IEA electronic annotation

Catalysis of the reaction: (3S)-citramalyl-CoA = acetyl-CoA + pyruvate.

Genes annotated directly (1):
- CLYBL (citramalyl-CoA lyase): enables, IEA; IBA

Identifier: GO:0047777
Parent terms: is a oxo-acid-lyase activity
